Organism: Rattus norvegicus
Source: Rat Genome Database disease ontology annotations
Evidence codes: ISO sequence orthology

Genes annotated directly (1):
- Cfh (complement factor H): ISO PMID:17517971

Disease: Glomerulonephritis with Isolated C3 Deposits and Factor H Deficiency
Identifier: DOID:9003092
Synonyms: Membranoproliferative Glomerulonephritis, Type Ii, With Complement Factor H Deficiency; MPGN II with Complement Factor H Deficiency
Parent terms: is a membranoproliferative glomerulonephritis
